Organism: Mus musculus
Source: miEAA, miRTarBase mature

microRNAs (4):
mmu-miR-1971 mmu-miR-1981-5p mmu-miR-3110-5p mmu-miR-5125

microRNA set: Zfp316
